Organism: Homo sapiens
Source: Harmonizome dataset Guide to Pharmacology Chemical Ligands of Receptors
Set type: ligand (chemical)
Association: receptor-ligand (chemical) associations by expert curation
Measurement: association by literature curation

Genes (1):
MC2R

Set: cosyntropin
A synthetic peptide that is identical to the 24-amino acid segment at the N-terminal of adrenocorticotropic hormone (corticotropin). A segment similar in all species, it contains the biological activity that stimulates production of corticosteroids in the adrenal cortex. It is used diagnostically to investigate adrenocortical insufficiency. (Chemical Entities of Biological Interest Ontology, CHEBI_3901)
Link: http://www.guidetopharmacology.org/GRAC/LigandDisplayForward?ligandId=6965
